# UPF2

Organism: Homo sapiens
Source: miEAA, miRTarBase mature

microRNAs (2):
hsa-miR-155-5p, hsa-miR-92a-3p
